Set: Ganglioside GM3 (d18:1/24:0)
Species: Homo sapiens
Database: Harmonizome dataset HMDB Metabolites of Enzymes
Link: http://www.hmdb.ca/metabolites/HMDB04851
Set type: metabolite
Association: protein-metabolite associations by manual literature curation
Measurement: association by literature curation

Genes (46):
B3GALT5 B3GNT5 B4GALNT1 CD1A CD1B CD1C CD1D CD1E CPTP GBA2 GBGT1 GLTP GLTPD2 GM2A GPAA1 HEXA HEXB LBP NEU1 NEU2 NEU4 NPC2 PIGA PIGB PIGC
PIGF PIGG PIGH PIGK PIGL PIGM PIGN PIGO PIGP PIGQ PIGS PIGT PIGU PIGV PIGW PIGX PIGY PIGZ PLEKHA8 PLEKHA8P1 ST3GAL5
